Disease: skin creases, congenital symmetric circumferential, 1
Species: Homo sapiens
Database: GenCC gene-disease validity submissions
Identifier: MONDO:0020738

Genes (1):
- TUBB (tubulin beta class I): moderate (autosomal dominant, Ambry Genetics); strong (autosomal dominant, G2P) PMID:23246003 PMID:23324645
